GO term: heparan sulfate binding
Species: Bos taurus
Database: Gene Ontology annotations
Description: Binding to heparan sulfate.
Identifier: GO:1904399
Parent terms: is a glycosaminoglycan binding; is a carboxylic acid binding; is a sulfur compound binding
Aspect: molecular function
Evidence codes: IEA electronic annotation; ISS sequence or structural similarity

Genes annotated directly (5):
- FURIN (furin, paired basic amino acid cleaving enzyme): enables, ISS
- GFRA2 (GDNF family receptor alpha 2): enables, IEA; ISS
- NRTN (neurturin): enables, IEA
- PPIA (peptidylprolyl isomerase A): enables, ISS
- TNFRSF11B (TNF receptor superfamily member 11b): enables, IEA
